hsa-miR-499a-3p
Homo sapiens, DIANA-TarBase v9

Targets supported by HITS-CLIP (382):
INTS8 LOC128125822 FNIP1 STAT1 PRDM2 GLCCI1 B3GALNT1 FLRT2 ALDH5A1 SPTBN1 IQSEC1 RANBP9 SLC30A1 SHISA6 DGKB HERC1 MATR3 HIVEP1 TPPP NIPAL3 ENSG00000285238 TUBGCP5 ANKRD12 ASTN2 VDAC2
TMEM63B GPD2 RIMS1 AP3S1 FMR1 LRRC7 GPRASP3 SRP19 ODF2L CNKSR2 BTG1 PTPRO HIF1A SAMD12 QARS1 OTUD6B MAPK8IP3 PTPRA TMEFF1 FTO HIPK3 CRIM1 ERLEC1 MADD VPS35
CCT8 OSBPL3 DPP6 EPHB2 VIRMA NOP2 NDOR1 ELAVL2 UQCRC1 ATP8A1 HK2 NBEAL1 PHF6 TENM3 MACF1 MYO5A BIN1 SLC32A1 NAP1L3 SDAD1 SUCO SLMAP ARPP21 FREM3 DHX15
NUP133 HDAC4 STX12 FAXC PANK1 TRIM9 LIMS2 CSE1L RMND5B METAP2 MED1 NLGN3 ADAM9 MOSPD2 TRRAP MEF2C PAPSS1 SRPK1 ZDHHC17 SF3B1 RAP1A ENSG00000267561 PRKACB KDELR1 UBE2O
IGF2R PPFIA2 FBXO38 TMED5 TNKS HSPD1 BCL6 PAFAH1B1 NRXN3 EXT2 AHCYL1 MSANTD3-TMEFF1 VPS13C MAP4K3 PHC3 CORO2B PDIA6 HS2ST1 OLFML2A DLST FAM181A IPO8 ADCY5 RPAP3 PURB
ZBTB11 EIF3M PLS3 NBAS SRD5A3 NCOR1 ROCK2 RBBP4 LRP6 CDK5R1 ARMCX5-GPRASP2 CAPN5 HERC2 MAL RNF144A GFPT1 PPIB SEMA6D EPHA5 RASA1 GRB2 WDR47 HTR6 DOK6 BSDC1
SLC9A6 ENSG00000266086 KCND3 YIPF4 BRI3BP TBL3 KMT2A THBS1 CHD5 PRKDC KLHL4 CELF1 XRCC5 RAD21 SCD PRKAA1 SLTM TRAPPC11 SESTD1 PCGF5 ZC3H6 FBXO16 ENSG00000282278 BMI1 PPM1K
PCDH11Y SNX18 GNB2 MAGI2 SYNCRIP EIF3F DNAJC6 MAPK8 NUP93 SLC46A3 ZFAND5 IL1RAP TSGA10 NCALD ZFR RAP2B NNT ALAD TVP23C-CDRT4 GIGYF2 UBE3D ETNK1 RAB6B ANO3 CPEB3
PRUNE1 ANK2 GRIN2A NARS1 RSBN1L DIRAS2 MSI2 MTMR10 ENSG00000285827 ZSWIM6 ZBTB33 FIP1L1 ENSG00000290230 PKD1 GATAD1 ASNSD1 PLEKHA5 PFDN4 SMG1 CSNK1A1 COMMD3-BMI1 UBP1 GARNL3 EIF5 ZBTB18
GNL3 BRD8 TMED2 RBM12B UHRF2 NFE2L2 PCDH11X SYNE1 TAOK1 GRAMD1B CAPZB TJP1 HYCC2 CNTNAP5 PAQR3 SLC12A5 SPOCK1 TAOK3 MAP4 ARCN1 LMBR1L THADA FLT3 STMN2 ADAMTS1
XRN2 ALDOA ZRANB1 GRM3 SDC2 TNKS2 KLHDC2 RASAL2 AGAP1 PINK1 B4GAT1 RAPGEF5 PCLO WDR7 FCHO2 SETBP1 RACK1 RPN2 PPIP5K2 CTR9 PTPN14 CSDE1 GPAA1 CUL1 FN1
POGZ CARNMT1 PATZ1 XXYLT1 RAPGEF4 QKI UBAC2 TXLNA PROS1 ENSG00000288695 LEPROTL1 MBNL2 CALM1 INPPL1 TBPL1 PURA CHP1 PTPN12 NLGN2 CCDC47 SMC1A LOC112694756 TIMP4 SLC44A1 SRSF1
SNX17 NTRK3 RALA CDCA7L SYNJ1 CNTN2 TECPR2 ENSG00000285130 MIA3 ATP6V0A1 UBE2K MAP2K1 SAMHD1 TOMM20 SUCLA2 RAB3GAP1 SCN1B CEP170 PDZD8 IVNS1ABP TOM1L2 DYNLL2 BACE1 TRA2A USP38
RLIM TBCK IKZF5 PRNP SLC6A17 ERC2 ANKRD17 DDX59 LRP2 PAK1 RABGAP1L DTX1 ISLR ENSG00000284686 SPTB SV2B SLC25A5 XIAP PDE1A SPTAN1 NSD1 PTP4A1 HMGB2 SPOCK2 SPIN1
CELSR2 ATRX TOGARAM1 DDI2 TNPO1 MTPN APLP1 UBXN4 SON SEC23A DIP2B COPA SH3PXD2A NF1 PDS5B VHL CADPS2 CCNK RER1 INTS2 RPS3 BRINP2 ZDBF2 G2E3 HERC3
PACS2 CADM4 ADGRL2 ARF1 ZC3H7B NLGN1 MDM2

Targets supported by Luciferase Reporter Assay (2):
- TRAF5 (TNF receptor associated factor 5)
- TAB3 (TGF-beta activated kinase 1 (MAP3K7) binding protein 3)
